Gene list: spinal (inferior) vestibular nucleus
Species: Homo sapiens
Database: Harmonizome dataset Allen Brain Atlas Prenatal Human Brain Tissue Gene Expression Profiles
Set type: tissue
Association: gene-tissue associations by differential expression of gene across tissues
Measurement: gene expression by microarray

High expression (1560):
TMEM45A, UQCRBP1, HOXD1, AAK1, IL22RA1, UQCRB, RNF2, CDH26, CPEB2, PLG, ITGA4, LILRA1, ENPP4, TPBG, ZFAND4, TMEM174, GBP5, ATOH7, NET1, ANKRD30B, HCAR3, CYP4F11, LOC649294, STK32A, KIAA0232,
MS4A14, GALNT7, RAB18, SLC25A44, TRPC5OS, FAM89A, CIITA, RAB11FIP1, FMO2, TRIM29, CERS3, PIPOX, IAPP, SEC14L2, PTAR1, AZGP1, NFIC, KRTAP5-2, HS3ST3A1, KRT5, XKR9, GKN1, RASD2, PDXDC2P, S100A14,
NDUFA1, CCDC198, ABCC9, KRT4, RELL1, IL10, XCL1, APRG1, SPESP1, MOV10L1, SHC4, FCER2, ANXA9, KY, TMEM170B, BMX, STK38L, ZBTB4, NOD2, LMBR1, FAM170A, KLRC2, SLC25A36, TRIM44, GLUL,
SCGB1D4, CAMTA1, SERPINI2, FAM20B, DOCK10, SLC6A11, XYLT2, SLCO1A2, DSCR8, ESRRG, CRTAM, LRRC69, YES1, DYRK1A, ASGR2, DPY19L2P2, RUBCNL, GASK1B, CASKIN2, PHOX2B, NDNF, OCIAD1, SPATA42, DCK, DMBX1,
MTX2, WDR31, FERMT1, CLCN5, PPM1B, PRDM6, FAM225A, LBX1-AS1, OPN1SW, MMP2, PSCA, PCDH9, TNMD, DLAT, MARVELD3, GSX1, ZNF415, COXFA4, PAX3, LGR6, SPTBN5, PGCKA1, TPRXL, ZNF80, ADIRF,
STRC, ADD3, IQCH, DPF3, LTBP2, NOVA1, BNIP3, LY75, LOC100240735, KCNN4, LRP2, LINC01116, ARMC8, UTP14C, LMBRD1, CLDN10, SCN1A, ZC3H12D, C1QTNF9, ATP13A4, CCDC80, ANKRD65, SHROOM2, EBF3, ABCB10,
SLC12A5, OR14A16, PAPPA, GLUD2, TTC9, RNASE2, TAOK3, KDM7A-DT, GFRAL, KCNAB2, PI16, HSD17B6, FAM13B, CHAD, VAPA, OR8H3, SPRED1, LPA, GALNTL5, MGC39545, FLJ31715, WFDC5, GJA1, IGIP, FTHL17,
INSL5, RAPGEF3, CROCCP3, LCAT, NAALAD2, TAS2R4, LGR4, KANK1, HOXB5, CPLX4, PVALB, TEX14, LINC00588, HNF1B, CNGB1, LOC253842, MEIS1, RHOXF1, BIN1, ZNF106, ADCYAP1, HORMAD2, S100A16, GLUD1, CAAP1,
SLITRK2, GIPC3, IL17RB, DBI, CERKL, C1QTNF9B, LINC01126, ARHGAP24, SLC7A11, XCL2, HSPB8, CATSPER2, MYO7B, MESP2, DPPA4, SLC39A12, FUT3, POU4F1, ZBTB8B, FOXI1, NDRG4, AKAP6, GJB6, LGR5, ALPK2,
ELOVL7, KSR2, GPAM, NXPH1, TAFA5, ACADSB, HTR6, NDUFA12, C11orf65, CFAP74, TNFRSF8, HOXB4, ABCC3, GTF2H3, IFIT5, RHBG, LOC554207, TGFB2, ULK2, CAMK2N2, PDGFRA, GOLGA6C, KLRC3, TAFA3, EFR3A,
NPSR1, PPP1R36, SNPH, TMEM106B, SLC38A4, GREB1L, NAT2, SLC7A1, ATP8B4, SCIN, CASD1, ABHD17C, DACT3, SEC23IP, SPACDR, ZNF790, SERINC4, ERBIN, POU4F2, CALCR, SPINK6, LHFPL1, C3orf70, RUNX3, TRIM55,
DIS3L, LINC01547, SLC10A7, CYP20A1, HYCC2, DCTD, BEAN1, PCDHB14, GPR132, MCC, MAPK10, PSTPIP2, APOA5, OLIG1, EYA2, FNDC5, RABGGTB, LRIT2, CISD3, UQCRHL, SLC44A3, CAPN3, LRP2BP, SLC18A1, BCHE,
POU2F1, CTCFL, PLPP7, SLC13A5, REG1B, MSX2P1, CLDND1, ZBTB1, SLC7A14, NCEH1, COL21A1, BTBD3, NOM1, OCLN, SS18, SACS, CYP26B1, LEP, PATE3, ABCG5, PRKCA, TRUB1, LINC02907, MAGEB1, LOC100132062,
MARVELD2, ANKRD13C, SNHG10, CHST5, NLRP9, CRIPTO, OR5C1, ADAM8, ABHD5, COX11, LRBA, CDKN2B, PADI4, TMPRSS7, IL1RAP, C1QL4, ARMCX3, WWP1, RASL11A, PBOV1, ANKRD9, MYPN, FAM13C, FTH1P14, SLC24A4,
TRAF3IP2, ANHX, IRX4, GCM1, DEFB1, PABPC5, GJB2, TAX1BP1, ANKFY1, CCDC170, C1QA, SEMA6D, LONRF2, NPFFR2, KLF9, SLC6A17, GSTA3, TNFSF9, DPP8, ERG, KLRC1, ANGPT1, MINAR1, INPP5F, TLCD1,
TJP1, MRAP, EVL, CPXM2, SCAMP5, LOC100129434, UNC5B-AS1, CPE, ROBO3, RBM46, GSTA2, DNAAF6, FMR1NB, LOC100130100, GSDMB, SIRT2, ARHGAP22, SAMD11, CLRN3, DGCR5, CRH, COX7C, LPO, ZC3H12A, PTPRZ1,
DBX1, EVI2B, FPR1, TMPRSS9, ZNF540, SNRNP25, HAMP, USO1, GPR61, EVI2A, TAS2R50, PERP, PHKA1, HOXA4, SIPA1, RWDD3, TG, GYPE, LOC401805, NKX3-1, TBC1D22B, OAS1, OR4D9, FZD10, FNDC4,
GPLD1, KAZALD1, S100A12, TOMM34, S100B, JAKMIP3, CYP2S1, USP16, MTREX, SIKE1, SLC25A21-AS1, UQCRH, POPDC3, CPEB4, DES, MFSD11, AMTN, GARRE1, CCDC89, C2CD4C, PTS, SIM2, BPI, SCN7A, SNCG,
SMAD7, ZIC3, MAP1LC3B, TMEM255A, MAT1A, GSTA1, MAG, EMC2, SLC6A10PB, AKAP19, CFL2, TMCO2, CTSG, PRL, FTMT, OVOL1, CARTPT, TLX2, TUSC2, NLRP5, FOXL1, OVGP1, GRID2, RPS6KA6, PLAAT4,
SPON1, TBXAS1, CFTR, MGA, EEIG1, SPART, COX17, KCNK3, SPATA18, RHD, MTRF1L, SAXO5, NORAD, UMOD, LOC642441, ZFAND6, HERC2P2, STX12, IL12A, VSIR, SLC38A3, A2ML1, GPR20, SHISA3, PRKN,
GJB7, SNX18, ETFRF1, TF, MRPL20, KRTAP5-5, RAB33B, IL6R, GXYLT2, HOPX, RGP1, DEPTOR, VCX, RPE65, CA2, ZNF672, SRPK2, MAP1B, SCN4B, LINC00471, RAX, TMEM114, TBX5, NDRG2, KRT74,
CISD1, GABRR1, HOXA2, RFK, GLB1L2, LRAT, FITM2, RSPH3, COX8C, VWC2L, SLC25A5-AS1, LOC100288860, TGM7, ZC4H2, DCDC1, CYCS, RASSF4, RIDA, ARHGEF26, CFAP44, CDKL4, SECTM1, MTM1, CPB1, TYRP1,
IL36A, LINC00668, ZIC1, TEDAR, PPCS, COX20, BPGM, LRRN1, IFIT1, NDST4, ZBTB7B, CHI3L2, KLB, TLCD4, STX11, TUBA3C, PRR18, CTSS, SGIP1, CAPN12, VCX2, FRMPD3, DZIP1, LOC389607, NETO1,
TNFAIP3, DNAJC27, CCDC62, ACER3, OR2L13, TM4SF4, ASMT, OR2Z1, CABP7, IRAG1-AS1, SKAP1, TBX22, PSMB11, SCG3, YPEL5, DPT, C10orf88, HS2ST1, EVI5, DNAJC24, NKAIN4, JADE2, RFTN2, CACNA1B, MFGE8,
GHSR, RAMP1, SNX10, STK39, KLRC4, KCNMB2, RAB6C, LOC157562, ZAP70, FADS6, DCUN1D2, PTH, ZNF436-AS1, SULT1E1, DYNLT5, GAL, TSSK2, MYOG, FITM1, SPDYE2, GJC2, STAT1, CST5, C1orf162, CFB,
KCNH6, GBX2, UBD, SLC22A6, MR1, MYOC, DCAF13P3, STARD3NL, PLCB4, FAM95C, PPARGC1A, AGO4, OR6Y1, TFAP2B, COX6C, IL1RN, DNAJC22, LOC100128843, VWCE, RCHY1, MOB3C, DNAH17, CELF3, OR2T12, MRPS25,
CPD, CCL20, OAS2, DENND5A, C18orf32, SDHB, IL17RA, FAM3D, ESRRB, ACAP2, LDHD, LY86, TCEA3, MFAP3L, ANOS1, LOC100289350, BMP10, ISG20, GBA3, USP8, IRX1, PRNP, FHL5, EYA4, SSX3,
TM9SF3, CMYA5, VEGFC, S100A10, VSTM1, LOC100131943, CDK17, UTS2B, GCSH, ADAMTS1, TESMIN, LIG4, ANKRD20A11P, LAMP2, SPHAR, RENBP, KANK4, SMIM14, MAPK6, ALOX5, ATP5F1E, LOC171391, FGF7, PDLIM5, ENPP5,
SMAD1, STEAP2, IFIT3, TMEM154, MYOT, KCNIP4, GAB3, WDR7, INSL3, ZNF233, JHY, INPP5A, PPP1R3B, FBXL16, HTR7P1, STIMATE, CYP11B1, KRR1, C3AR1, MATN1, HOXA3, HS6ST2, HOXD3, NT5E, IMPA1,
FSTL3, NXNL1, MCHR2-AS1, OR8H1, ITGBL1, TPT1-AS1, LINC01312, CCL16, SLC25A48, AMDHD1, MTND4P12, NAA11, PLAAT1, CCDC140, NDUFA5, H19, USP32P2, CRNDE, NEMF, PTCHD1, ANKRD18A, JAML, GOLGA1, CLDN11, PHTF2,
NDUFC1, NPFF, ACSF2, DEFA4, ATP5MK, OR2T6, CD302, LOC442293, LINC03042, FBXO36, SLAMF6, REG1A, NLRC4, ACOT13, PLEKHA8, ARL5A, PHYHIPL, KRT86, SSPN, DND1P2, FAM153A, LOC645166, LY6G6E, EVPLL, BBOX1,
BMP5, IGDCC4, ZSCAN12, KRTAP5-7, TMC7, FAM43A, GAREM2, ATP6V0A4, LPIN1, TMEM233, HIGD1A, KLHDC1, LNPK, ENPP6, SLC5A7, SPEF1, TPCN1, PROCA1, PTPRC, FTH1, CYP2A6, AP1S2, IGSF10, RAB11FIP4, TUBA4A,
INKA2, B3GNT6, SMPX, BATF, PAX2, EXOC8, HOXB2, ACSL6, ZNF473CR, ACRV1, IRAK4, PCP4L1, MLN, IQSEC3, FGF5, RORA, HOGA1, TMEM38A, TSPAN12, HBG1, CST3, BMP4, SENP7, PROKR2, VSX1,
GMPR, SPRR4, AGBL1, TP53AIP1, HOXB3, PREPL, ACKR2, GSTA5, ABCA5, NGF, GPBP1L1, UBE2E2, ADGRE5, TMEM37, PDZK1, SKOR1, ADAM7, NUDT12, MNDA, WNT5A, RASSF9, C8orf44, CD69, FIBIN, SEC23A,
QRFP, RUNX2, COQ10B, PKNOX2, RDX, KRT28, ZNF488, BCL2L2, HSD11B1, FAM3B, CASP3, LOC388882, POLR2A, EPB41L4B, OSGIN2, BHLHE41, ROPN1, PLEKHG1, HIBADH, CHMP2B, SYNE4, FERMT3, PGAP3, ADAM20, CDH5,
PRR29, ANKRD29, KRTAP5-11, SLFNL1, ISG15, BMAL1, RAB3IL1, SLC15A2, LINC01346, HS3ST3B1, DAPL1, SOX10, ANKMY1, UQCR11, BTBD8, ZBTB47, LRRC8E, IRX2-DT, MYLK4, ARHGAP30, BDH2, RAMAC, MRGPRX4, CD79A, MAP9,
FAM43B, TSLIG1, SLC10A2, SIK2, VEGFB, PSME3, PAX8, OR51E1, SLC25A15, DPPA5, TAB3, GRAMD2B, WNT6, CX3CR1, CIB3, LOC100272217, RGCC, ELMO1, USP32, B3GLCT, ADORA2B, XK, SPRED2, LINC00602, ATP5MG,
URB1-DT, HEXA-AS1, CNTNAP1, ACAP1, CA8, ACBD3, SOCS2, CFAP68, RASL12, POU2AF1, AQP1, CXCL16, AGK, NBDY, CMAS, SCTR, OMG, BBS10, NPPA, GRM8, SPATA1, PGBD3, LILRB3, HRK, PTGER3,
MDH1, FRY, TRPM2, PPP1R3G, CFAP52, VAV3, BAZ2B, ATP4B, ARHGAP42, XKR5, COX5B, SHD, CYP2C8, LINC03124, RSPO2, YIPF6, NDUFS4, FCGR3A, LOC646626, ZIC4, SUMF2, L2HGDH, NIPAL4, XCR1, MRFAP1,
VTI1B, SLC4A4, SPX, PGK2, THEM4, OLIG2, OR6X1, SLC38A8, OR5M9, ADCY8, IL18BP, ZPLD1, CLIP1, KCNJ16, TRAPPC3L, ZBTB8OSP1, DMBT1, GGPS1, RBMS3, AMBP, ATP5F1EP2, RPH3A, HAR1A, CYP46A1, OR8H2,
TENM1, SNX13, MTHFD2L, LINC02381, CHTF8, TMEM140, MMP21, GPRIN2, S100A11, SCOC, TENT5B, TANC1, IGFBP7, LINC00626, OAT, ISM1, DDHD2, HES2, PYCARD, VPS13B, HCG22, GK5, SLC5A12, ANKRA2, SLC39A10,
CPA5, IDI1, USP53, RAB40A, TMEM126B, LRRK2, SEMG2, MAP3K19, PROK1, RSAD2, P4HA3, DEFA3, CALCRL, SNHG14, FAM163A, TEX38, TEX44, HDHD2, CDK5R2, ICAM1, LONRF3, SNX3, CIMIP5, CDH1, AMN,
FOXN3-AS2, VMA21, BTN2A3P, STS, THRSP, ZFAND2A, GC, IRAG1, RNF11, ANKRD20A7P, EFHD1, KCNIP1, RGN, MTMR9, RAC3, DISC1, SPECC1, MARCHF10, MSR1, FAH, EPAS1, CLEC4A, ARHGAP27P1, ADGRF2P, PLA2R1,
GAL3ST2, CGAS, OCRL, CGRRF1, TGFBI, EDNRB, RIPK3, FASTKD1, GNB4, PLSCR4, CFAP53, GPAT3, FBXO9, SMYD2, ZCWPW1, GSG1L, SBF1P1, FBXL4, ADAMTS19, SPARCL1, FLJ12825, TREH, LDB3, MDS2, AIFM3,
UPB1, RWDD1, ALX1, SKAP2, SPAG1, MAEL, MORN2, LLGL1, OR6B3, C9orf57, KCNJ1, OLIG3, SPSB4, HES5, KLHL34, ALDH1A3, IL32, FXYD1, PLA2G4F, ANKS1A, G0S2, RGS4, GFRA3, PNMA2, SPP1,
LRRC30, ERRFI1, C1QTNF8, TAS1R1, BCAM, RUNDC3B, LINC00661, NPY2R, GPR37L1, LRRN4CL, RET, RANBP3L, COMMD5, MYL3, BAG1, CLRN1, LINC00545, TUG1, TXLNB, IGSF9B, KCNK16, PTGS2, PPP1R3C, CAB39L, DCSTAMP,
SNX30, EXOC3L4, MT3, PLA2G7, ADH1C, LAMP5, B2M, CCND1, RAB7B, FCGR1A, LOC440934, OR6W1P, MT1A, ASIC4, HAGHL, PALD1, CLCC1, LRRC31, LY96, P2RY14, CYS1, OSCAR, LGMN, CEACAM21, STAMBPL1,
REG3G, TMEM100, PIGG, ASB15, EGFR, PRRC2C, OSBPL1A, KCNS3, SLC7A8, BCO2, LAMTOR3, PRUNE2, PHF24, LINC00472, RHPN2, CDH15, CWF19L2, CD36, CEP120, CHRNA9, EMC7, LSM1, PDE3B, KL, MSLN,
ALKAL1, PON3, ZNF521, CTAGE10P, RASSF8, LINC01114, AGAP9, LOC401480, ERICH6, TMEM51, ALDOC, GOLGA8O, AIFM1, PPP1R42, ABTB3, SERPINF2, CTBS, EFCC1, BAG2, USF3, OR10A4, CXCL5, CRISPLD1, DCPH1, SLC27A6,
DGKG, IRX5, LGALS16, AHCYL2, BEND6, IFI16, IL18, HAO1, PURA, ESPN, BCAS1, PMP2, ISM2, LRMDA, MGC16275, GSTM2, NAP1L3, RAB31, ENKUR, NRL, LOC100131564, SULT1A2, SPACA1, IGKV1D-8, KIF5C,
CFAP77, ANGPTL4, GNPTG, PLSCR5, POLN, SP6, KRTAP17-1, ANXA8, BDNF-AS, SRP14P1, SIM1, SLC6A8, ESPNL, TPST1, VCPIP1, DNER, BAIAP2L1, KRT23, LOC79160, SLC17A6, SUSD3, MIGA2, TMCC2, ARL8B, SH3D19,
ST6GALNAC2, PTH1R, OTOA, RNASE6, NCOR1P1, ZNF157, SNX14, CLEC2L, C3orf36, CITED1, FGF2, ZNF839, EIF5A2, TMOD4, CTHRC1, FAM153B, TIAM1, MYOM1, ANKRD20A13P, EGR1, HDDC2, HOXA-AS2, BFSP2, USH2A, LOC100288315,
JAK3, LINC02249, GPM6B, QPCT, GLYATL1P4, CA9, COA5, ARID3B, WIPF1, CIROZ, SLC24A3, HRC, CACNG8, LRP1B, SMOC1, MGAT3, NXPH4, LURAP1L, TLR5, APOC1, CYRIB, KCNJ2-AS1, ITM2B, MRGPRX1, TPD52L2,
IRX2, FUT1, HHIP-AS1, AGT, PLA2G4A, HHATL, PPP2CB, MICOS10, REXO1, CMC2, TIMP4, KRT17P5, KRT18P55, MKKS, DENND1C, MREG, LCLAT1, KTN1, TMEM176A, SYPL2, PNPLA4, MTHFS, BCAN, IL4I1, PLD5,
SHISA4, LINC00954, PIGA, CROCCP2, OR5H1, GLCE, RAB26, C4BPB, LINC02897, PRTG, DEFB119, LAX1, APCDD1, SBDS, IGSF23, LILRB4, WDR44, ACBD7, OLFM2, TNNC2, IFI27, UST, PMCHL2, PGAP6, TTPAL,
GDF10, TRPV2, TMEM229B, NHLRC3, LCP2, DMGDH, BARHL1, SAR1B, TMT1A, CDHR2, ATP6V1C1, IGFBP6, BTBD19, COPS4, RAB5B, APC, KRT18P65, LINC00261, RNASET2, SFRP4, P2RX6, UBQLN2, FMO5, ZNF503, CCDC88A,
OR7A17, AOC1, BAGE4, NPHS2, GRIN2C, KCND2, OR52W1, FYTTD1, APOL6, CLDN22, TFPI, NRN1L, RGPD4-DT, COLEC12, SMPDL3B, TMEM176B, IL3RA, PRCP, COX7A2, TOM1L2, F10, ZNF536, ACOX2, NSRP1, DGCR2,
PDE4A, ALG6, CA11, ORAI2, GDPD1, SMARCA1, UBE2D4, PIGK, GNG7, TNFSF15, CFAP90, SLC48A1, OR1D2, MIA, BRINP3, ARHGEF16, ACSL3, TAF9, LOC644852, BORCS7, UBTD1, ADORA3, OVOS1P, FRMPD1, S100A13,
THBS2, MYBBP1A, ZNF648, IMMP1L, NSF, CEACAM4, TCAF1, SEMA3D, BSPRY, LOC643923, NUDT21, ZNF296, NIPA1, KCNQ1, PPP2CA, KRT18, GPR68, PPP6C, ACTRT3, GABRR3, PLCH2, KRTAP23-1, APOE, PCP4, SPATA16,
TUBGCP4, LOC644006, TAC3, PXK, HEPH, DDIT4L, CLEC18B, PRICKLE4, SLC22A3, PDXK, LOC100131289, DHRS9, SAMSN1, SCN4A, GLIS3, TTC39A, SNX2, SPDYE5, GABARAPL3, LOC440173, SERPINF1, ABI3, EPHB3, ATP5PO, KLHL29,
FTCDNL1, MANSC4, ODF2, SLC22A11, NLRP3, CAMKMT, MCFD2, ITGB1BP2, SLC2A11, TREML2, TAAR2, FBXW2, SETD9, CLTC, PROC, GML, SULT1A1, SLC16A10, LUZP2, DEFB130A, SYNM, GYPB, PARVG, CRLF2, ACRBP,
RDH12, RIOK3, LAYN, DIO2, REV3L, DEFB115, SYT17, KRT80, CRLF1, ARLN, MKX, IGF1, CRYBG1, TSPEAR, DGCR6, INHA, LMOD1, VTI1A, CPEB3, CIMIP7, NME2P1, SPRY4, ZNF490, FAM169A, CPNE9,
EML2, PTGR3, WNT16, NR2C1, C5orf46, CDKN2A, RTBDN, AHRR, CERT1, CFAP47

Low expression (72):
- RFX1 (regulatory factor X1)
- FGF19 (fibroblast growth factor 19)
- AGXT2 (alanine--glyoxylate aminotransferase 2)
- PSMA8 (proteasome 20S subunit alpha 8)
- KPNA5 (karyopherin subunit alpha 5)
- NALCN (sodium leak channel, non-selective)
- GYS2 (glycogen synthase 2)
- CCL8 (C-C motif chemokine ligand 8)
- AIPL1 (AIP like 1 HSP90 co-chaperone)
- POLR1H (RNA polymerase I subunit H)
- DNAJC17 (DnaJ heat shock protein family (Hsp40) member C17)
- CARD18 (caspase recruitment domain family member 18)
- FBXL21P (F-box and leucine rich repeat protein 21, pseudogene)
- CIMAP1B (ciliary microtubule associated protein 1B)
- ZBTB48 (zinc finger and BTB domain containing 48)
- NCOA5 (nuclear receptor coactivator 5)
- PNLIP (pancreatic lipase)
- PWAR5 (Prader Willi/Angelman region RNA 5)
- CLEC4D (C-type lectin domain family 4 member D)
- WNT8B (Wnt family member 8B)
- LINC02908 (long independently transcribed non-coding RNA 2908)
- ZNF562 (zinc finger protein 562)
- NLRP2 (NLR family pyrin domain containing 2)
- NRBF2 (nuclear receptor binding factor 2)
- AKAP8 (A-kinase anchoring protein 8)
- CAMP (cathelicidin antimicrobial peptide)
- LOC643797
- TPRG1 (tumor protein p63 regulated 1)
- CENPO (centromere protein O)
- FCGBP (Fc gamma binding protein)
- SERPINB3 (serpin family B member 3)
- TRIM27 (tripartite motif containing 27)
- LRRC45 (leucine rich repeat containing 45)
- ABCC4 (ATP binding cassette subfamily C member 4 (PEL blood group))
- CPZ (carboxypeptidase Z)
- RSPRY1 (ring finger and SPRY domain containing 1)
- RAET1E (retinoic acid early transcript 1E)
- CFAP58 (cilia and flagella associated protein 58)
- CLDN17 (claudin 17)
- NAB2 (NGFI-A binding protein 2)
- HROB (homologous recombination factor with OB-fold)
- STAP1 (signal transducing adaptor family member 1)
- LRRC37A16P (leucine rich repeat containing 37 member A16, pseudogene)
- NCAM1-AS1 (NCAM1 antisense RNA 1)
- GRWD1 (glutamate rich WD repeat containing 1)
- CCR3 (C-C motif chemokine receptor 3)
- VPS37C (VPS37C subunit of ESCRT-I)
- DNASE2B (deoxyribonuclease 2 beta)
- LIN28B (lin-28 RNA binding posttranscriptional regulator B)
- MRPL45 (mitochondrial ribosomal protein L45)
- FUT4 (fucosyltransferase 4)
- CCDC171 (coiled-coil domain containing 171)
- CCAR2 (cell cycle and apoptosis regulator 2)
- OTX2 (orthodenticle homeobox 2)
- INTS4 (integrator complex subunit 4)
- SGMS2 (sphingomyelin synthase 2)
- BLOC1S6 (biogenesis of lysosomal organelles complex 1 subunit 6)
- CLEC9A (C-type lectin domain containing 9A)
- PPM1F (protein phosphatase, Mg2+/Mn2+ dependent 1F)
- CPSF1 (cleavage and polyadenylation specific factor 1)
- LEPROTL1 (leptin receptor overlapping transcript like 1)
- WHR1B (winged helix repair factor 1B (pseudogene))
- RNF17 (ring finger protein 17)
- ATP1B1 (ATPase Na+/K+ transporting subunit beta 1)
- NPR2 (natriuretic peptide receptor 2)
- RPA4 (replication protein A4)
- INTS15 (integrator complex subunit 15)
- LIN9 (lin-9 DREAM MuvB core complex component)
- LRRC18 (leucine rich repeat containing 18)
- ZNF784 (zinc finger protein 784)
- ZNF589 (zinc finger protein 589)
- CFAP299 (cilia and flagella associated protein 299)
